Organism: Homo sapiens
Source: DisGeNET, all sources
Class: Mental or Behavioral Dysfunction

Score 0.3 or more (3):
MEF2C, CRH, TRH

Score 0.1 to 0.3 (149):
- RERE (arginine-glutamic acid dipeptide repeats)
- ATRX (ATRX chromatin remodeler)
- CHD1 (chromodomain helicase DNA binding protein 1)
- CHD3 (chromodomain helicase DNA binding protein 3)
- CREBBP (CREB binding lysine acetyltransferase)
- CTBP1 (C-terminal binding protein 1)
- DDX3X (DEAD-box helicase 3 X-linked)
- DNM1 (dynamin 1)
- EP300 (EP300 lysine acetyltransferase)
- EXT2 (exostosin glycosyltransferase 2)
- FGFR2 (fibroblast growth factor receptor 2)
- FOXG1 (forkhead box G1)
- FLII (FLII actin remodeling protein)
- GABRD (gamma-aminobutyric acid type A receptor subunit delta)
- GRN (granulin precursor)
- GRIK2 (glutamate ionotropic receptor kainate type subunit 2)
- HNMT (histamine N-methyltransferase)
- NDST1 (N-deacetylase and N-sulfotransferase 1)
- LETM1 (leucine zipper and EF-hand containing transmembrane protein 1)
- MAPT (microtubule associated protein tau)
- MECP2 (methyl-CpG binding protein 2)
- MEFV (MEFV innate immunity regulator, pyrin)
- MGAT2 (alpha-1,6-mannosyl-glycoprotein 2-beta-N-acetylglucosaminyltransferase)
- MITF (melanocyte inducing transcription factor)
- KMT2A (lysine methyltransferase 2A)
- NDP (norrin cystine knot growth factor NDP)
- NTRK2 (neurotrophic receptor tyrosine kinase 2)
- OCRL (OCRL inositol polyphosphate-5-phosphatase)
- PIGC (phosphatidylinositol glycan anchor biosynthesis class C)
- PPP2R1A (protein phosphatase 2 scaffold subunit Aalpha)
- PPP3CA (protein phosphatase 3 catalytic subunit alpha)
- PRODH (proline dehydrogenase 1)
- PSEN1 (presenilin 1)
- RAC1 (Rac family small GTPase 1)
- CLIP1 (CAP-Gly domain containing linker protein 1)
- SARS1 (seryl-tRNA synthetase 1)
- SCN8A (sodium voltage-gated channel alpha subunit 8)
- ST3GAL3 (ST3 beta-galactoside alpha-2,3-sialyltransferase 3)
- SKI (SKI proto-oncogene)
- SLC6A8 (solute carrier family 6 member 8)
- SNRPN (small nuclear ribonucleoprotein polypeptide N)
- SOX5 (SRY-box transcription factor 5)
- CDKL5 (cyclin dependent kinase like 5)
- SYT1 (synaptotagmin 1)
- TBX1 (T-box transcription factor 1)
- TBCD (tubulin folding cofactor D)
- TCF4 (transcription factor 4)
- TKT (transketolase)
- TRIO (trio Rho guanine nucleotide exchange factor)
- VCP (valosin containing protein)
- EZR (ezrin)
- WHCR (Wolf-Hirschhorn syndrome)
- NSD2 (nuclear receptor binding SET domain protein 2)
- TUSC3 (tumor suppressor candidate 3)
- SMC1A (structural maintenance of chromosomes 1A)
- NAA10 (N-alpha-acetyltransferase 10, NatA catalytic subunit)
- PRSS12 (serine protease 12)
- KCNAB2 (potassium voltage-gated channel subfamily A regulatory beta subunit 2)
- CRADD (CARD and death domain containing adaptor protein)
- SYNGAP1 (synaptic Ras GTPase activating protein 1)
- ST3GAL5 (ST3 beta-galactoside alpha-2,3-sialyltransferase 5)
- SQSTM1 (sequestosome 1)
- KYNU (kynureninase)
- AP4M1 (adaptor related protein complex 4 subunit mu 1)
- RAB11B (RAB11B, member RAS oncogene family)
- AIMP1 (aminoacyl tRNA synthetase complex interacting multifunctional protein 1)
- NRXN1 (neurexin 1)
- MED23 (mediator complex subunit 23)
- TECR (trans-2,3-enoyl-CoA reductase)
- HDAC4 (histone deacetylase 4)
- HUWE1 (HECT, UBA and WWE domain containing E3 ubiquitin protein ligase 1)
- CERT1 (ceramide transporter 1)
- WARS2 (tryptophanyl tRNA synthetase 2, mitochondrial)
- TUBB3 (tubulin beta 3 class III)
- SLC9A6 (solute carrier family 9 member A6)
- DEAF1 (DEAF1 transcription factor)
- NPC2 (NPC intracellular cholesterol transporter 2)
- TBR1 (T-box brain transcription factor 1)
- AP4B1 (adaptor related protein complex 4 subunit beta 1)
- RAI1 (retinoic acid induced 1)
- KDM5B (lysine demethylase 5B)
- CPLX1 (complexin 1)
- KPTN (kaptin, actin binding protein)
- AP4S1 (adaptor related protein complex 4 subunit sigma 1)
- MAN1B1 (mannosidase alpha class 1B member 1)
- TNIK (TRAF2 and NCK interacting kinase)
- IQSEC2 (IQ motif and Sec7 domain ArfGEF 2)
- POGZ (pogo transposable element derived with ZNF domain)
- WASHC4 (WASH complex subunit 4)
- ADNP (activity dependent neuroprotector homeobox)
- AP4E1 (adaptor related protein complex 4 subunit epsilon 1)
- TARDBP (TAR DNA binding protein)
- FRRS1L (ferric chelate reductase 1 like)
- CIZ1 (CDKN1A interacting zinc finger protein 1)
- RTTN (rotatin)
- CHMP2B (charged multivesicular body protein 2B)
- CNTNAP2 (contactin associated protein 2)
- FOXP1 (forkhead box P1)
- DCPS (decapping enzyme, scavenger)
- SLC45A1 (solute carrier family 45 member 1)
- CRBN (cereblon)
- RSRC1 (arginine and serine rich coiled-coil 1)
- FGFRL1 (fibroblast growth factor receptor like 1)
- TREM2 (triggering receptor expressed on myeloid cells 2)
- NLGN3 (neuroligin 3)
- TMEM106B (transmembrane protein 106B)
- CC2D1A (coiled-coil and C2 domain containing 1A)
- NSUN2 (NOP2/Sun RNA methyltransferase 2)
- LINS1 (lines homolog 1)
- ELP2 (elongator acetyltransferase complex subunit 2)
- TBC1D23 (TBC1 domain family member 23)
- MBD5 (methyl-CpG binding domain protein 5)
- FMN2 (formin 2)
- FERRY3 (FERRY endosomal RAB5 effector complex subunit 3)
- THOC2 (THO complex subunit 2)
- NLGN4X (neuroligin 4 X-linked)
- BCORL1 (BCL6 corepressor like 1)
- PRDM16 (PR/SET domain 16)
- IRF2BPL (interferon regulatory factor 2 binding protein like)
- MBOAT7 (membrane bound acylglycerophosphatidylinositol O-acyltransferase MBOAT7)
- RNASEH2B (ribonuclease H2 subunit B)
- FBXO31 (F-box protein 31)
- EHMT1 (euchromatic histone lysine methyltransferase 1)
- ZC3H14 (zinc finger CCCH-type containing 14)
- PGAP1 (post-GPI attachment to proteins inositol deacylase 1)
- EDC3 (enhancer of mRNA decapping 3)
- NAA15 (N-alpha-acetyltransferase 15, NatA auxiliary subunit)
- TTI2 (TELO2 interacting protein 2)
- LMAN2L (lectin, mannose binding 2 like)
- MED25 (mediator complex subunit 25)
- TRAPPC9 (trafficking protein particle complex subunit 9)
- ALKBH8 (alkB homolog 8, tRNA methyltransferase)
- PRRT2 (proline rich transmembrane protein 2)
- NACC1 (nucleus accumbens associated 1)
- RAB39B (RAB39B, member RAS oncogene family)
- TRAPPC6B (trafficking protein particle complex subunit 6B)
- METTL23 (methyltransferase 23, arginine)
- HGSNAT (heparan-alpha-glucosaminide N-acetyltransferase)
- B3GALNT2 (beta-1,3-N-acetylgalactosaminyltransferase 2)
- SIK1 (salt inducible kinase 1)
- NAGS (N-acetylglutamate synthase)
- AFG2A (AAA ATPase AFG2A)
- ARID2 (AT-rich interaction domain 2)
- FLCN (folliculin)
- C9orf72 (C9orf72-SMCR8 complex subunit)
- EBF3 (EBF transcription factor 3)
- CHAMP1 (chromosome alignment maintaining phosphoprotein 1)
- ASPNAT (aspartate N-acetyltransferase)
- NEXMIF (neurite extension and migration factor)

Score below 0.1, mostly text-mined (40):
IGH, IGHV3OR16-7, IGHV3-69-1, LOC102723407, LOC102724971, IGHD, SLC1A1, SLC6A3, CDR3, BCR, CHAT, DRD1, STX2, GAD1, GDNF, GFAP, GRIN1, HMOX1, IGLV@, IL13, LAIR1, MAP6, MET, RELN, RGS4,
SNCA, TH, TP53, WASF1, UBR4, IGHV4-34, IGHV3-21, IGHV1-69, REM1, PRTFDC1, NOD2, BMS1P20, LOC390714, IGLL5, LOC105379528

Disease: Stereotypic Movement Disorder
UMLS: C0038273
